Phenotype: muscle cell of abdominal 3 ventral acute muscle 2
Species: Drosophila melanogaster
Database: FlyBase phenotype annotations (phenotypic class, or the anatomical structure affected)
Description: Any muscle cell (FBbt:00005074) that is part of some abdominal 3 ventral acute muscle 2 (FBbt:00058551).
Identifier: FBbt:00000735
Synonyms: A3 VA2 cell
Parent terms: is a abdominal 3 ventral acute muscle cell; is a muscle cell of ventral acute muscle 2; part of abdominal 3 ventral acute muscle 2

Genes whose perturbation gives this phenotype (4):
- Egfr (Epidermal growth factor receptor): Egfr<f1> PMID:9570772
- numb (numb): numb<1> PMID:9428422
- Dr (Drop): Dr<Δ68> PMID:9486795
- vn (vein): vn<L6> (precursor) PMID:10349622
